SLC30A2 (Homo sapiens): relations recorded in MSigDB transcription factor motif sets

SLC30A2 has its expression controlled by AR; GCM1; HNF4A; MTF1; TCF3.